# ZNF493 (zinc finger protein 493)

Organism: Homo sapiens
Source: ChEA3 tissue library, ovary
Content: genes co-expressed with the factor in samples of this tissue

Co-expressed genes (300):
SENP7, SPEF2, THADA, VPS13B, KANSL1L, RP11-124L9.2, SCAI, RICTOR, ATM, XRN1, DNAH14, PGM5P2, CARF, SHPRH, ZNF148, CNOT6L, ATAD2B, CENPC, FSIP2, PHC3, TCAF2, STK33, ERVW-1, ZNF506, VPS13C,
TMEM67, CCDC144A, PPIAL4G, BLOC1S6, AC007326.1, CCDC171, RPAP2, ZNF626, PHIP, UGGT2, ZBTB41, FGD4, NOPCHAP1, C8orf34, DNAH7, RALGAPA1, OR2L9P, ZNF717, ODF2L, KIAA1328, PCMTD1, ADAMTSL3, MIPOL1, GADL1, BRWD1,
HELB, PHF20L1, IFT172, TAF1, EPC1, RP11-726G1.1, PAPOLG, SNX13, RP11-226E21.4, AGO3, ZNF208, LRBA, ANKAR, ZNF292, ANKRD36C, FAM153B, DENND1B, KLHL24, OR11A1, CHP2, PATJ, STPG2, IMPG2, SMG1P3, CLN5,
SFT2D2, ZMYM6, ARID2, SAMD13, RP11-166N6.3, ZNF708, ZNF43, ZNF254, AMY2B, ZNF681, AC093826.1, TBC1D8B, CREBRF, YIPF4, PPIP5K2, SMG1, LYST, TMEM106B, RP11-504P24.3, RASEF, RAPGEF5, ZBTB44, BTBD8, ABCA9, FRK,
CCT6B, BAZ2B, ZNF91, CEACAM8, OPHN1, INTS6, VPS8, FAM228B, LPAL2, NEGR1, TTC21B, ANKRD36, KIF27, SOD2, ANKRD36BP2, N4BP2L1, PDE4DIP, ZNF440, MTND5P3, BLTP1, ZNF737, UBR2, OR12D3, CATSPERE, RP11-744H18.1,
CFAP69, AL596220.1, ANK3, ZNF518A, ARFGEF1, MTCYBP20, MAB21L3, ASB3, DMXL1, LRGUK, EFCAB6, GDAP2, HLA-DQA1, ZNF253, ZNF451, POLR1HASP, UBN2, HERC1, NAIP, EPB41L4A, PLA2R1, CRYBG3, CLASP2, DOP1A, ARAP2,
UNC80, GAD2, AK9, ASTN2, CDKL5, STK3, ZNF117, CDKL3, FAM241A, ST3GAL6, BMS1P1, SMAD2, ZC3H6, CATSPERT, CHD6, PLCG2, STAG2, CCDC125, DCDC1, POTEC, ADGRF5P1, RP11-536C10.13, ZNF99, KMT2C, ZNF808,
MYO9A, NPHS2, ZNF252P, ELF2, ZNF728, HLA-L, DGKH, ZNF33A, ATXN3, ZSCAN30, F8, ANKRD30B, MDH1B, BIRC6, WDPCP, GK5, CNTNAP3B, CCDC169, IL23R, ARID4B, SPAG17, CATSPERB, EYS, ZFP3, RGPD5,
ZNF426, HYDIN, MBD5, FOXD4L5, AKAP9, FRYL, CEP97, L2HGDH, TIA1, KCND2, ARMC10, APOL4, DNAH6, RP11-432M8.5, PUS7L, ATP8B4, PATE4, ZNF37A, GLRX5, AHR, CCDC122, ZC3H14, GTF2IRD2B, DNAH3, ZNF623,
KALRN, AC079355.1, PCSK5, PCDHA4, TRAPPC3L, SPATA31C1, RAB3GAP2, AP000769.1, NEFMP1, PEAK1, REXO1L1P, AL356053.1, PEX1, HNRNPA1P54, TMEM14EP, ABCA5, TIGD1, REG3G, CYB5R4, DCUN1D1, CFAP47, MORC4, ZNF844, C12orf76, MUC16,
TESPA1, PDC, ESR1, GLRA1, VPS13A, DOCK7, DPY19L4, RGS22, PATE2, DNM3, HHLA2, RAD51AP2, NAALADL2, SPTLC3, SLC9C2, OXR1, DNAH9, SHOC1, REG1CP, HERC4, SAMD7, RHO, RP11-702C7.2, MAEL, CSPG4P12,
ZNF107, NBPF1, ABRAXAS1, ACTR3BP2, ANKRD36B, HYDIN2, ZAN, SMG1P1, SLC5A12, CRISP1, PMP2, ZNF679, HMCN1, CTD-2314B22.2, ECT2L, ZNF268, HELZ, SOX6, GALNT8, USP17L11, SLC12A1, GOLGA6L9, SLC35F4, NRSN1, CYB5R5
